coronary fistula
Mus musculus, Mouse Genome Informatics, Mammalian Phenotype annotations of single-gene genotypes

an abnormal communication between the terminus of a coronary artery, bypassing the myocardial capillary bed and entering either a chamber of the heart (coronary-cameral fistula) or any segment of the systemic or pulmonary circulation (coronary arteriovenous fistula)

Identifier: MP:0010476
Synonyms: coronary artery fistula
Parent terms: is a abnormal coronary artery morphology
Child terms with annotated genes: coronary-cameral fistula (2)

Genes whose perturbation gives this phenotype (15):
- b2b1298Clo: b2b1298Clo/b2b1298Clo
- b2b134Clo: b2b134Clo/b2b134Clo
- b2b1709Clo: b2b1709Clo/b2b1709Clo
- b2b1723Clo: b2b1723Clo/b2b1723Clo
- b2b191Clo: b2b191Clo/b2b191Clo
- b2b386.1Clo: b2b386.1Clo/b2b386.1Clo
- Cyp2c23 (cytochrome P450, family 2, subfamily c, polypeptide 23): b2b386Clo/b2b386Clo
- Dnaaf4 (dynein axonemal assembly factor 4): Dnaaf4<b2b811.1Clo>/Dnaaf4<b2b811.1Clo> PMID:23872636; b2b811Clo/b2b811Clo
- Dync2h1 (dynein cytoplasmic 2 heavy chain 1): Dync2h1<b2b414Clo>/Dync2h1<b2b414Clo>
- Gja1 (gap junction protein, alpha 1): Gja1<W45X>/Gja1<W45X> PMID:15548583
- Gpc3 (glypican 3): Gpc3<tm1Snd>/Y PMID:19733558
- Hectd1 (HECT domain E3 ubiquitin protein ligase 1): Hectd1<b2b327Clo>/Hectd1<b2b327Clo>
- Megf8 (multiple EGF-like-domains 8): Megf8<b2b1702.2Clo>/Megf8<b2b1702.2Clo>; b2b1702Clo/b2b1702Clo
- Nat8f5 (N-acetyltransferase 8 (GCN5-related) family member 5): Nat8f5<b2b1702.1Clo>/Nat8f5<b2b1702.1Clo>
- Sufu (SUFU negative regulator of hedgehog signaling): Sufu<b2b273Clo>/Sufu<b2b273Clo>

Further genes annotated to more specific terms (2):
- Smarca4 (SWI/SNF related, matrix associated, actin dependent regulator of chromatin, subfamily a, member 4)
- b2b773Clo
